GPN2 (Saccharomyces cerevisiae): relations recorded in curated interaction databases

GPN2 interacts with ADH1 (IntAct) [PMID 16429126]; CCR4 (BioGRID) [PMID 29158339]; FAS1 (IntAct) [PMID 16429126]; GPN3 (BioGRID) [PMID 23267056]; RPL5 (IntAct) [PMID 16429126]; RPS5 (IntAct) [PMID 16429126]; SSA1 (IntAct) [PMID 19536198]; SSA2 (IntAct) [PMID 19536198].